# CHAT (choline O-acetyltransferase)

Organism: Homo sapiens
Source: TransmiR v3, ChIP-seq

Level 1: binding at a predicted promoter (4):
- hsa-mir-8089
- hsa-mir-6810
- hsa-mir-4477a
- hsa-mir-6732
